Organism: Rattus norvegicus
Source: Rat Genome Database disease ontology annotations
Evidence codes: ISO sequence orthology

Genes annotated directly (1):
- Glyctk (glycerate kinase): ISO from CTD; ISO from OMIM; ISO from ClinVar PMID:20949620

Disease: D-glyceric aciduria
An inherited metabolic disorder characterized by impaired serine and fructose metabolism resulting in elevated excretion of D-glyceric acid that has material basis in homozygous or compound heterozygous mutation in the GLYCTK gene on chromosome 3p21.2.
Identifier: DOID:0111626
Synonyms: deficiency of glycerate kinase; D-glycerate kinase deficiency; D-Glyceric Acidemia; D-Glycericacidemia; glycerate kinase deficiency; GLYCTK-RELATED CONDITION
Parent terms: is a autosomal recessive disease; is a carbohydrate metabolic disorder
